Organism: Homo sapiens
Source: miEAA, miRTarBase mature

microRNAs (78):
- hsa-miR-1207-3p
- hsa-miR-1238-3p
- hsa-miR-1285-3p
- hsa-miR-130b-5p
- hsa-miR-154-3p
- hsa-miR-1827
- hsa-miR-196a-3p
- hsa-miR-2276-5p
- hsa-miR-25-3p
- hsa-miR-3117-5p
- hsa-miR-3124-3p
- hsa-miR-3183
- hsa-miR-3187-5p
- hsa-miR-3192-5p
- hsa-miR-32-5p
- hsa-miR-335-5p
- hsa-miR-363-3p
- hsa-miR-367-3p
- hsa-miR-425-5p
- hsa-miR-4252
- hsa-miR-4287
- hsa-miR-4325
- hsa-miR-4327
- hsa-miR-4469
- hsa-miR-4486
- hsa-miR-4537
- hsa-miR-455-3p
- hsa-miR-4649-5p
- hsa-miR-4668-5p
- hsa-miR-4685-3p
- hsa-miR-4723-3p
- hsa-miR-4738-3p
- hsa-miR-4753-3p
- hsa-miR-4793-3p
- hsa-miR-487a-3p
- hsa-miR-490-3p
- hsa-miR-503-3p
- hsa-miR-508-5p
- hsa-miR-511-5p
- hsa-miR-5189-5p
- hsa-miR-5586-3p
- hsa-miR-5589-5p
- hsa-miR-5691
- hsa-miR-5694
- hsa-miR-612
- hsa-miR-642a-5p
- hsa-miR-6499-3p
- hsa-miR-6512-3p
- hsa-miR-6512-5p
- hsa-miR-6516-5p
- hsa-miR-661
- hsa-miR-670-3p
- hsa-miR-6720-5p
- hsa-miR-6729-5p
- hsa-miR-6741-3p
- hsa-miR-6769b-3p
- hsa-miR-6780a-3p
- hsa-miR-6805-3p
- hsa-miR-6808-5p
- hsa-miR-6845-3p
- hsa-miR-6849-3p
- hsa-miR-6860
- hsa-miR-6861-5p
- hsa-miR-6867-3p
- hsa-miR-6881-3p
- hsa-miR-6885-3p
- hsa-miR-6892-3p
- hsa-miR-6893-5p
- hsa-miR-7110-3p
- hsa-miR-7111-3p
- hsa-miR-7113-3p
- hsa-miR-766-3p
- hsa-miR-7703
- hsa-miR-7851-3p
- hsa-miR-92a-3p
- hsa-miR-92b-3p
- hsa-miR-939-3p
- hsa-miR-940

microRNA set: PLXNA3
